Organism: Mus musculus
Source: miEAA, miRTarBase mature

microRNAs (1):
mmu-miR-3059-5p

microRNA set: Rpgrip1
